Organism: Homo sapiens
Source: Enrichr library ARCHS4 Tissues
Set type: genes most highly and specifically expressed in a cell line or tissue across uniformly processed public RNA-seq samples
Resource: http://amp.pharm.mssm.edu/archs4

Genes (2312):
A4GALT AADAT ABCA1 ABCC4 ABHD16B ABLIM3 ABTB3 ACER2 ACO1 ACOT1 ACOX2 ACP4 ACRV1 ACSBG2 ACSL4 ACTA2 ACTBL2 ACTG1P18 ACTG2 ACTL10 ACTRT3 ADAM12 ADAM19 ADAM21 ADAM23
ADAM33 ADAM9 ADAMTS1 ADAMTS12 ADAMTS14 ADAMTS15 ADAMTS2 ADAMTS3 ADAMTS6 ADAMTS9 ADAMTSL1 ADAT3 ADGRA2 ADGRF4 ADGRG6 ADGRL2 ADGRL4 ADIRF ADORA1 ADRA1D AEN AFAP1 AFAP1L1 AFP AGTR1
AHNAK AHNAK2 AHRR AJUBA AK3P5 AK4P3 AK5 AKAP17BP AKR1E2 AKR7A2P1 ALCAM ALDH1A3 ALDH1L2 ALG10 ALG1L2 ALG1L6P ALPK2 AMIGO2 AMOTL1 AMOTL2 AMTN ANGPT1 ANGPTL2 ANGPTL3 ANKRD1
ANKRD18B ANKRD18EP ANKRD26P1 ANKRD26P4 ANKRD30BL ANKRD34A ANKRD35 ANKRD50 ANKRD61 ANLN ANO4 ANOS1 ANPEP ANTXR1 ANTXR2 ANXA10 ANXA2 ANXA2P1 ANXA2P2 ANXA6 ANXA8 ANXA8L1 AOX1 AP1S1 APBB2
APCDD1L API5P2 APOBEC3B APOBEC4 ARGFXP1 ARHGAP10 ARHGAP11A ARHGAP18 ARHGAP20 ARHGAP22 ARHGAP23 ARHGAP23P1 ARHGAP24 ARHGAP29 ARHGAP31 ARHGAP39 ARHGAP42 ARHGEF25 ARHGEF28 ARHGEF33 ARL2-SNX15 ARL6 ARL9 ARMC9 ARMCX1
ARMCX2 ARSH ARSI ARSJ ARSL ASAH2 ASAH2B ASAP2 ASCC3 ASIC5 ASPH ASPHD1 ASPM ASS1P10 ASS1P12 ASS1P5 ATAD3A ATE1OSP ATG12P2 ATOH8 ATP10D ATP13A3 ATP1B1P1 ATP5MC1P4 ATP5MF-PTCD1
ATP5MFP1 ATP6V0A4 ATP6V0E1P1 ATP6V1G1P4 ATP6V1G1P6 ATP6V1G3 ATP8A2P2 AURKA AVEN AVPI1 AWAT2 AXL B3GALT6 B3GLCT B3GNT9 B4GALNT1 B4GALNT4 B4GALT2 B4GALT7 B9D1 BAG2 BAMBI BBOF1 BBS12 BCAR1
BCAR3 BCAT1 BCHE BCL2L2-PABPN1 BDKRB1 BDKRB2 BDNF BEND6 BFSP1 BHLHA15 BHLHE41 BIVM-ERCC5 BLID BLOC1S5-TXNDC5 BLTP3A BLZF2P BMAL2 BMP2KL BMP4 BMPER BMPR1AP1 BMS1P17 BMS1P21 BMS1P7 BNC1
BNC2 BNIP3P16 BNIP3P38 BNIP3P40 BNIP3P42 BNIP3P5 BNIP3P8 BOK BORA BRI3P1 BRSK1 BTBD10P2 BTBD18 BTBD6 BTF3P6 BUB1 BUB1B BZW1P2 C11orf16 C1GALT1C1L C1QBPP2 C1QL4 C1QTNF1 C1QTNF2 C1QTNF5
C1QTNF9B CA12 CAB39P1 CACNA2D1 CALD1 CALU CAMK1G CAP2 CAPN2 CAPNS2 CASTOR1 CATSPER3 CATSPERT CAV1 CAV2 CAVIN1 CAVIN3 CBARP CBR3 CBX3P3 CBX5P1 CBX8 CCDC102A CCDC110 CCDC134
CCDC15 CCDC150P1 CCDC190 CCDC33 CCDC68 CCDC71 CCDC71L CCDC74A CCDC74B CCDC78 CCDC8 CCDC80 CCDC85A CCDC87 CCDC89 CCIN CCL2 CCL26 CCL7 CCN1 CCN2 CCN4 CCNA2 CCNB1 CCNB2
CCNB3 CCND1 CCNE1 CCNJP2 CCNQ CD109 CD248 CD274 CD276 CDC20 CDC25A CDC25C CDC42EP2 CDC42EP3 CDC42EP3P1 CDC42EP5 CDC42P1 CDC45 CDCA2 CDCA4P4 CDCA5 CDCA8 CDCP1 CDH11 CDH13
CDH2 CDH24 CDK1 CDK14 CDK15 CDK17 CDKL2 CDKL4 CDKN1A CDKN2A CDKN2B CDKN3 CDR1 CDR2L CDRT15P1 CDSN CDYL2 CEMIP CEMIP2 CEND1 CENPA CENPB CENPE CENPF CENPI
CEP170 CEP170B CEP170P1 CEP295NL CEP55 CETN4P CFAP45 CFAP46 CFAP58 CFH CGB7 CHAC1 CHAC2 CHCHD3P2 CHCHD4P5 CHPF CHPF2 CHRM2 CHRM3 CHRNA1 CHRNA9 CHRNG CHST1 CHST3 CHSY3
CIP2A CKAP2L CKAP4 CLCA3P CLCF1 CLDN1 CLDN11 CLDN14 CLDN20 CLDN23 CLDN24 CLEC11A CLGN CLIC3 CLIC4 CLMP CLPB CLTCL1 CMKLR2 CMTM1 CNIH3 CNN1 CNOT12 CNOT6LP1 CNRIP1
CNTF CNTN3 CNTN5 CNTNAP3P2 COL10A1 COL11A1 COL12A1 COL13A1 COL16A1 COL17A1 COL1A1 COL1A2 COL25A1 COL3A1 COL4A1 COL4A2 COL4A5 COL4A6 COL5A1 COL5A2 COL6A1 COL6A2 COL6A3 COL7A1 COL8A1
COL8A2 COLEC10 COPRS COPZ2 COQ10BP2 CORO2B COX5BP2 COX6B1P5 COX6CP1 COX6CP14 COX7A1 COX7A2P1 COX7CP1 CPA4 CPA6 CPED1 CPLANE2 CPNE7 CRIM1 CRIPTOP5 CRYBG3 CRYZP1 CSF2 CSF3 CSPG4
CSPG4P10 CSPG4P11 CSRP1 CST1 CT62 CTAGE7P CTBP2P8 CTF2P CTHRC1 CTNNAL1 CTU1 CUL7 CXCL1 CXCL2 CXCL3 CXCL5 CXCL6 CXCL8 CYB5R2 CYCSP2 CYCSP24 CYP2F2P CYP2U1 CYP51A1P3 DACT1
DAOA DAPK3 DAW1 DBIL5P DBN1 DCAF13P3 DCBLD1 DCBLD2 DCDC2B DDAH1 DDI2 DDIT4L DDR2 DDX18P1 DEFB109D DEPDC1 DEPDC7 DFFBP1 DGKI DHFRP1 DHX40P1 DIAPH3 DIRAS3 DIRC3 DKK1
DKK2 DKK3 DLGAP5 DMRT2 DMRTA1 DNAAF19 DNAH5 DNAI3 DNAJB4 DNASE1L1 DNM1P38 DNM1P47 DNM1P51 DNMBP DOCK1 DOK4 DOK5 DOLK DPF3 DPP4 DPRXP1 DPRXP5 DPY19L1 DPY19L1P2 DPY19L2P1
DPYSL3 DRP2 DSC2 DSCC1 DSE DSEL DSG2 DSTNP1 DTL DUSP14 DUSP5P1 DUTP2 DUTP7 DUX4L26 DVL1 DYNC2H1 DYRK3 DZIP1 DZIP1L E2F7 EBAG9P1 ECM1 EDA2R EDDM3CP EDIL3
EDN1 EDNRA EFCAB9 EFEMP2 EFL1P1 EFNB2 EGF EGFLAM EGFR EHD3 EHF EIF4A2P2 EIF4EBP1P1 ELAPOR2 ELFN2 ELOCP19 ELOVL2 ELOVL4 EMILIN1 EMP1 ENC1 ENDOD1 ENDOG ENO1P3 ENPP1
ENPP7P10 ENPP7P12 ENPP7P4 ENTPD7 EOGT EPGN EPHA2 EPHA3 EPHA5 ERCC6L ERLEC1P1 ERRFI1 ERVFRD-1 ERVFRD-3 ESM1 ESPNL ETV1 ETV4 ETV5 EVA1A EVA1B EVC EVC2 EXO1 EXT1
EXT2 F10 F2RL2 FABP4 FABP7P1 FADD FAM114A1 FAM171A1 FAM171A2 FAM187A FAM204CP FAM20C FAM217A FAM218A FAM27B FAM27E3 FAM3C2P FAM43A FAM53A FAM86DP FAM86FP FAM86HP FAM86JP FAM86MP FANCB
FAP FAS FAT1 FAT4 FBLIM1 FBLN2 FBN1 FBN2 FBXL13 FBXL19 FBXL21P FBXL7 FBXL9P FBXO10 FBXW10B FCF1P5 FCF1P7 FCRLB FDCSP FDPSP7 FDXR FER1L6 FERMT1 FERMT2 FERP1
FGF1 FGF2 FGF20 FGF5 FGF7 FHIP1A FHOD3 FIBCD1 FIBIN FJX1 FKBP10 FKBP14 FKBP4P1 FKBP7 FKBP9 FKBPL FLG FLNA FLNB FLNC FLRT3 FLT1 FN1 FNDC4 FOSL1
FOXC2 FOXD1 FOXE1 FOXF1 FOXL1 FOXO3B FOXQ1 FRMD5 FRMD6 FRMD7 FRMPD4 FSBP FSCN1 FSCN2 FSIP1 FST FSTL1 FSTL3 FTH1P24 FTLP8 FZD2 FZD6 FZD7 FZD8 FZD9
G0S2 GABRB1 GABRE GABRQ GALNT10 GALNT13 GALNT5 GALNTL6 GAP43 GAPDHP55 GARIN1A GAS1 GAS2L1 GAS2L3 GAS6 GASK1B GATA6 GBE1 GBP1 GBP3 GCAT GCNT1P1 GCNT1P3 GCNT7 GCSHP5
GDF15 GDF5 GDI2P2 GDNF GEM GFPT2 GGACT GGN GGTLC4P GIP GIPC1 GJA1 GJA1P1 GJC2 GJD3 GLCE GLI2 GLIPR1 GLIS1 GLRB GLRX2 GLT8D2 GLYATL1P2 GLYATL2 GMNC
GNG11 GNG12 GNG5P3 GNRH1 GNRHR GOLGA2P10 GOLGA2P9 GPAA1P1 GPC1 GPC6 GPER1 GPR135 GPR143 GPR151 GPR156 GPR176 GPR180 GPR3 GPR37 GPR39 GPR52 GPR68 GPR75 GPR79P GPSM1
GPX8 GRAPL GREM1 GRPR GSC GSDME GSTT2 GSTT2B GTF3AP2 GUCY2F GULP1 GUSBP9 GXYLT2 H1-1 H1-12P H1-2 H1-3 H1-4 H1-5 H2AC10P H2AC11 H2AC12 H2AC13 H2AC14 H2AC15
H2AC16 H2AC17 H2AC18 H2AC19 H2AC20 H2AC21 H2AC4 H2AC6 H2AC7 H2AC8 H2BC10 H2BC11 H2BC12 H2BC12L H2BC13 H2BC14 H2BC15 H2BC17 H2BC18 H2BC20P H2BC21 H2BC3 H2BC4 H2BC5 H2BC6
H2BC7 H2BC8 H2BC9 H2BP1 H2BP2 H2BW2 H3-7 H3C1 H3C10 H3C11 H3C12 H3C13 H3C14 H3C15 H3C2 H3C3 H3C4 H3C6 H3C7 H3C8 H3P38 H3P4 H4C1 H4C10P H4C11
H4C13 H4C14 H4C16 H4C2 H4C4 H4C5 H4C6 H4C8 H4C9 HAGHL HAND2 HAPLN1 HAS1 HAS2 HASPIN HBEGF HDX HEG1 HEPHL1 HERC2P7 HES7 HGF HHAT HHIP HHIPL1
HIC1 HIF1AP1 HJURP HLA-Z HMCN1 HMGA1P2 HMGA2 HMGB1P14 HMGB1P21 HMGB1P7 HMGB3P14 HMGB3P9 HMGN1P12 HMGN1P15 HMGN1P18 HMGN1P2 HMGN1P24 HMGN1P3 HMGN1P8 HMGN2P35 HMMR HMSD HNRNPA1P29 HNRNPA1P49 HNRNPA1P68
HNRNPA3P9 HNRNPCP1 HNRNPRP1 HOMER3 HOXA1 HOXA10 HOXA11 HOXA13 HOXA2 HOXA3 HOXA4 HOXA6 HOXA7 HOXA9 HOXB2 HOXB4 HOXB6 HOXB7 HOXC10 HOXC11 HOXC4 HOXC5 HOXC6 HOXC8 HOXC9
HOXD10 HOXD11 HOXD13 HOXD3 HOXD4 HOXD8 HOXD9 HPDL HPS6 HRAS HRCT1 HRNR HS3ST2 HS3ST3A1 HSBP1P1 HSD11B1 HSD17B6 HSD3BP5 HSF2BP HSPA12A HSPA13 HSPA8P15 HSPA8P19 HSPA8P3 HSPA8P4
HSPB8 HSPD1P11 HSPE1P26 HTATSF1P2 HTR1B HTR2B HTR5BP HTR7 HTRA1 HYAL2 HYI ID1 IER3 IER5L IFIT1P1 IFNA1 IFNA13 IFNA20P IFNE IFNWP19 IFNWP2 IFT70A IFT70B IGF2BP1 IGF2BP3
IGFBP3 IGFBP5 IGFBP6 IGFBP7 IGLV5-52 IGSF5 IKBIP IKBKE IL11 IL12A IL13RA2 IL17B IL1A IL1B IL1RAPL1 IL31RA IL33 IL36R IL37 IL6 IL6ST IL6STP1 IMMP1LP1 INCENP INHA
INHBA INSYN2A INSYN2B INTS4P1 IPO4 IPPK IQCH IQCJ IQCJ-SCHIP1 IQGAP3 IQUB IRS1 IRX3 IRX5 ISCA1P1 ISCA1P4 ISY1-RAB43 ITGA2 ITGA3 ITGA5 ITGAV ITGB1 ITGB1BP2 ITGB3 ITGB5
ITGBL1 ITM2BP1 ITPKA ITPR2 ITPR3 ITPRID2 JAM3 JCAD JPH2 JRKL JTBP1 KARS1P2 KATNBL1P3 KAZALD1 KBTBD11-OT1 KCND2 KCNG1 KCNH1 KCNH5 KCNJ8 KCNK2 KCNMA1 KCNQ5 KCNS2 KCNS3
KCNT2 KCNU1 KCNV2 KCTD16 KCTD17 KCTD4 KDELR3 KDM4D KHSRPP1 KIAA1549L KIF11 KIF14 KIF15 KIF18A KIF20A KIF23 KIF24 KIF26B KIF2C KIF4A KIF7 KIFC1 KIFC3 KIRREL1 KITLG
KLF17P2 KLF3P1 KLHL10 KLHL11 KLHL17 KLHL4 KRABD1 KRT18 KRT18P31 KRT18P37 KRT18P5 KRT18P60 KRT18P62 KRT18P63 KRT18P7 KRT19 KRT19P2 KRT33B KRT34 KRT8 KRT80 KRT8P13 KRT8P14 KRT8P29 KRT8P3
KRT8P33 KRT8P36 KRT8P39 KRT8P4 KRT8P46 KRT8P47 KRT8P9 KRTAP1-5 KRTAP2-3 KY LACC1 LAGE3P1 LAMA2 LAMB1 LAMB2 LAMB3 LAMC1 LAMC2 LAP3P1 LARP4P LARP6 LAYN LBX2 LCA5 LDHAL6B
LDHAL6EP LENEP LGALS1 LGR6 LHB LHFPL1 LHFPL2 LIF LIFR LIMS4 LINGO2 LLPHP2 LMNA LMNB1 LMNB2 LMO7 LMO7DN LMOD1 LNP1 LOC102724560 LOX LOXL1 LOXL2 LOXL3 LOXL4
LPAR1 LPXN LRCH2 LRFN4 LRFN5 LRIG3 LRP11 LRP1B LRP3 LRP5 LRRC15 LRRC17 LRRC37A15P LRRC45 LRRC59 LRRC66 LRRC8E LRRIQ3 LRRN4 LRTM3 LSM12P1 LTBP1 LTV1P1 LUM LURAP1L
LVRN LXN LY6K LYARP1 LYPD1 LYPD6 LYPD6B MAB21L2 MACIR MAGED4 MAGED4B MAMDC2 MAMSTR MAN2A1 MANBA MANSC4 MAP10 MAP1A MAP1LC3BP1 MAP3K6 MAPK11 MAPK6P3 MARCHF10 MARCHF3 MARCHF4
MARCKSL1P1 MARK2P9 MARK3P1 MARVELD1 MATN3 MB21D2 MBL1P MBLAC1 MCCD1 MCFD2 MCHR1 MCTS2 MDGA2 ME1 MED28P1 MED28P3 MEDAG MEIS2 MEIS3 MEIS3P1 MEIS3P2 MELK MEMO1P1 MESP2 MESTP3
MET METRN METRNL METTL15P1 METTL21AP1 METTL21C METTL27 MEX3D MFAP2 MFSD1P1 MFSD2A MGARP MGAT2 MGAT5B MICA MICAL2 MICU3 MID2 MINAR1 MINPP1 MIP MKRN5P MKX MME MMP1
MMP10 MMP11 MMP13 MMP14 MMP16 MMP17 MMP2 MMP23B MMP3 MMP8 MOCS1 MOGS MOSPD1 MOV10L1 MOXD1 MPP3 MPP4 MRC2 MRGBP MRGPRF MRM1 MRPL37P1 MRPS10P1 MSANTD3 MSC
MSH4 MSL3B MSRB3 MSX2 MT1E MT1JP MT1L MT2A MTATP6P15 MTCL1 MTCL3 MTCO1P29 MTCO2P15 MTCO3P15 MTCO3P29 MTFR1 MTFR2 MTHFD1L MTND3P23 MTND4P15 MTND5P15 MUC12 MUSK MXRA5 MXRA8
MYBL1 MYEOV MYH13 MYH15 MYH16 MYH4 MYL6BP1 MYL9 MYLK2 MYO1B MYO1C MYO1E MYO1H MYOCD MYOF MYPN NACC1 NACC2 NAGS NALCN NALF1 NAP1L4P1 NAP1L5 NAT14 NAV3
NCAM2 NCAPG NCAPH NCEH1 NCKAP5 NCR3LG1 NCS1 NDUFA8P1 NDUFAF4P1 NDUFB4P1 NDUFB4P2 NECTIN2 NECTIN3 NEIL3 NEK10 NEK11 NEK7 NET1 NETO2 NFATC4 NFE2L3 NGF NHERF2 NHLRC1 NHLRC4
NIBAN2 NID1 NID2 NIFKP9 NIP7P3 NKAPL NLGN1 NLRP10 NLRP14 NNMT NOC2LP1 NOX1 NOX4 NPM1P26 NPM3 NPTX1 NPY4R NQO1 NR2E3 NR2F2 NR2F6 NRBF2P5 NRG1 NRIP3 NRK
NRP1 NRSN1 NSFP1 NT5C1B NT5CP1 NT5DC2 NT5E NTAN1P2 NTF3 NTM NTN3 NTSR1 NUAK1 NUDT11 NUDT12 NUDT19P5 NUDT4B NUDT4P2 NUF2 NUP210L NUTM2E NUTM2G NYAP1 ODAD2 ODAD4
OFD1P17 OGFOD1P1 OLFML3 OPN1SW OR10Y1P OR2C3 OR2D2 OR2D3 OR2S2 OR55B1P OR5B21 OR6A2 OR7A19P OR7E128P OR7E13P OR7E2P OSBPL5 OSCP1 OSMR OSR1 OSTCP1 OSTN OTUB2 OXCT2 OXCT2P1
OXTR P3H2 P3H3 P4HA1 P4HA2 P4HA3 PABPC1P4 PABPC4L PACSIN3 PADI1 PADI3 PAICSP1 PALM2AKAP2 PAMR1 PANX1 PAOX PAPPA PAPSS2 PARD3 PARD3B PARP3 PARS2 PARVA PBK PCBP2P1
PCBP4 PCDH10 PCDH18 PCDH7 PCDHGA11 PCDHGA12 PCDHGA2 PCDHGA3 PCDHGA4 PCDHGA7 PCDHGA9 PCDHGB1 PCDHGB2 PCDHGB3 PCDHGB4 PCDHGB5 PCDHGB7 PCDHGB9P PCDHGC5 PCNPP1 PCNPP3 PCOLCE PCOLCE2 PCYT2 PDC
PDCD1LG2 PDCD6IPP1 PDE7B PDF PDGFC PDGFRA PDGFRB PDGFRL PDLIM1P4 PDLIM4 PDLIM7 PDP1 PDZPH1P PDZRN3 PEAR1 PELO PERM1 PERP PFN1P3 PFN1P6 PFN1P8 PFN4 PGAM1P4 PGAM1P7 PGAM5P1
PGM3 PHACTR2P1 PHB1P12 PHB1P13 PHB1P2 PHETA2 PHKA1 PHKA1P1 PHLDA1 PHLDA2 PHLDA3 PHLDB2 PI4K2B PID1 PIGCP1 PIGY PIMREG PITX1 PITX2 PKDREJ PKIA PKP1 PKP3 PLA2G12AP1 PLA2G4A
PLAAT1 PLAC1 PLAC8L1 PLAC9 PLAT PLAU PLAUR PLCB3 PLCG2 PLCZ1 PLEK2 PLEKHG4 PLEKHG5 PLEKHN1 PLK2 PLK4 PLLP PLOD2 PLPP4 PLS3 PLXNA1 PLXNB3 PMCH PNMA6A POC1A
POFUT2 POGLUT2 POGLUT2P1 POGLUT3 POLHP1 POLK POLR1E POLR3B POM121L9P POP1 POPDC3 POSTN POU5F1P5 PP2D1 PPEF2 PPIC PPIHP1 PPM1AP1 PPP1R14B PPP1R14BP5 PPP1R26 PPP1R26P1 PPP1R3C PPP4R4 PRB2
PRB3 PRC1 PRDM8 PRDX2P1 PRDX2P3 PRDX3P4 PRH2 PRICKLE2 PRKG1 PRMT1P1 PRNP PROB1 PROCR PRPS1P2 PRR13P1 PRR16 PRR25 PRR7 PRRG1 PRRX1 PRRX2 PRSS12 PRSS23 PRSS3 PRSS35
PRTFDC1 PSD3 PSMC1P5 PSMD10P1 PSMD4P1 PSORS1C1 PSPHP1 PTCH2 PTCHD3P1 PTGER1 PTGES3L-AARSD1 PTGFR PTGS2 PTHLH PTK7 PTP4A1P3 PTPDC1 PTPN13 PTPN21 PTPRK PTPRQ PTPRR PTPRU PTTG1P1 PTX3
PVR PXDC1 PXDN PYCR1 QPCT QRFP QRSL1P3 R3HDM2P1 RAB11FIP5 RAB23 RAB27B RAB32 RAB34 RAB38 RAB3B RAB40A RAB41 RAB43P1 RAB5CP1 RAB5CP2 RAB7B RACGAP1 RAD21L1 RAD54B RAET1G
RAET1K RAF1P1 RAG1 RAI14 RALGAPA1P1 RANP1 RAP1BP1 RAP2CP1 RARB RARRES1 RASA3 RASGRF2 RASSF8 RBBP4P2 RBM17P2 RBM17P3 RBM22P4 RBM24 RBMS3 RBMX2P1 RCC2P4 RCC2P7 RCN3 RCOR2 RECK
RELL1 RELN REP15 RFLNA RFX8 RGMB RGPD3 RGS20 RGS4 RHBDF1 RHBDL1 RHEBP2 RHOBTB3 RHOC RHOD RHOQP1 RIBC2 RIMBP3 RIMBP3C RIMKLBP1 RIMKLBP2 RIN1 RND3 RNF112 RNF128
RNF148 RNF169 RNF225 RNF25 RNY4P13 ROM1 ROR2 RP9P RPA4 RPEP1 RPEP3 RPEP4 RPL12P20 RPL12P24 RPL13P4 RPL17P17 RPL21P121 RPL23AP36 RPL23AP50 RPL23AP64 RPL23AP67 RPL23AP81 RPL23AP86 RPL26P9 RPL29P14
RPL29P19 RPL29P30 RPL30P2 RPL31P60 RPL35P6 RPL36AP33 RPL39P36 RPL39P6 RPL6P12 RPL7AP2 RPL7AP28 RPL7AP65 RPL7L1P9 RPL7P14 RPL7P17 RPL7P21 RPLP1P13 RPP25 RPS12P31 RPS12P5 RPS20P15 RPS20P20 RPS20P4 RPS26P21 RPS26P52
RPS29P22 RPS2P32 RPS2P39 RPS3AP2 RPS3P2 RPS5P2 RPS6KA4 RPSAP13 RPSAP41 RPSAP52 RRAD RRAS RRAS2 RRBP1 RRM2 RSL24D1P6 RSU1P3 RTL1 RTL3 RTL8B RTL9 RTP3 RUMY2 RUMY3 RUMY4
RUSC2 RXFP4 RYKP1 S100A13 S100A16 S100A2 S100A3 S100A5 SACK1A SACK1D SACK1G SACS SAMD11P1 SAMD12 SAMD13 SAMD14 SAMD15 SAMD3 SAMM50P1 SAPCD2 SAPCD2P3 SCAND3 SCAND3P1 SCARA3 SCARF2
SCFD2 SCN2A SCN8A SCN9A SCOCP1 SCRN1 SDC1 SDC4 SDHCP3 SEBOX SEC13P1 SEC14L1P1 SEC14L2 SEC16B SEC23A SEC24D SELENOM SEMA3A SEMA3C SEMA3D SEMA5A SEMA7A SENP3 SENP3-EIF4A1 SEPTIN10
SEPTIN14P12 SERP2 SERPINA9 SERPINB2 SERPINB4 SERPINB7 SERPINB8 SERPIND1 SERPINE1 SERPINE2 SERPINE3 SERPINH1 SERPINH1P1 SERTAD4 SERTM2 SETD9 SETP12 SETP6 SFRP1 SGCE SGCG SGCZ SGMS2 SGPP1 SH2D4A
SH2D5 SH3BP4 SH3BP5L SH3D19 SH3GL1P2 SH3PXD2B SH3RF1 SH3RF2 SH3RF3 SHANK1 SHB SHC1 SHC3 SHCBP1 SHISA4 SHLD2P3 SIX4 SIX5 SKA3 SLC10A1 SLC10A5 SLC10A7 SLC12A4 SLC16A3 SLC17A9
SLC1A1 SLC1A5 SLC22A13 SLC22A3 SLC22A4 SLC24A3 SLC25A10 SLC25A14P1 SLC25A15 SLC25A1P5 SLC25A2 SLC25A24 SLC25A39P1 SLC25A43 SLC25A52 SLC26A1 SLC28A3 SLC2A10 SLC2A12 SLC2A3P4 SLC34A3 SLC35E1P1 SLC35F3 SLC35G6 SLC38A4
SLC38A5 SLC39A13 SLC39A14 SLC39A7 SLC45A3 SLC49A3 SLC4A2 SLC4A3 SLC4A7 SLC52A2 SLC5A3 SLC66A1LP SLC6A15 SLC6A9 SLC7A2 SLC7A5P1 SLC8A1 SLC9A5 SLC9C1 SLFN12 SLFNL1 SLIT2 SLX9 SMAD7 SMARCA1
SMARCE1P1 SMCO2 SMCO3 SMG1P6 SMG8 SMIM1 SMIM10 SMIM21 SMIM3 SMIM43 SMO SMTN SMURF2 SMURF2P1 SNAI2 SNAP23P1 SNAPC2 SNPH SNRPCP19 SNRPFP4 SNRPGP15 SNRPGP18 SNRPGP4 SNTG2 SNX18P7
SNX25 SNX25P1 SNX29P1 SNX33 SNX7 SOCS5 SOCS6 SOX17 SPAG5 SPARC SPATA18 SPATA24 SPATA25 SPATA9 SPDL1 SPDYE22P SPHK1 SPMAP2L SPOCD1 SPOCK1 SPOCK3 SPON2 SPR SPRED1 SPRY4
SPSB1 SPTLC1P1 SRGAP2D SRPX SRPX2 SRXN1 SSPN SSR3 SSR4P1 SSTR1 SSXP10 ST3GAL4 ST6GAL2 ST6GALNAC3 ST6GALNAC5 STARD13 STBD1 STC1 STC2 STEAP1 STEAP1B STEAP3 STK32A STK32B STK39
STON1-GTF2A1L STRA6 STXBP5L STYK1 SUB1P4 SUGCT SUGT1P1 SULF1 SUPT20HL1 SUPT20HL2 SUPT4H1P1 SUSD5 SYDE1 SYNC SYNDIG1 SYNM SYNPO2 SYT9 TAF13 TAF7L TAF9BP1 TAFA3 TAGLN TAS1R3 TAS2R10
TAS2R13 TAS2R14 TAS2R15P TAS2R19 TAS2R20 TAS2R30 TAS2R31 TAS2R42 TAS2R43 TAS2R46 TAS2R50 TAS2R63P TAS2R64P TAS2R9 TATDN2P2 TATDN2P3 TAX1BP3 TBC1D19 TBC1D2 TBC1D26 TBC1D29P TBC1D9 TBX18 TBX2 TBX20
TBX3 TCAF1P1 TCEA1P4 TCEAL7 TCF19 TCF21 TDO2 TEAD1 TEAD2 TEAD3 TEAD4 TEK TENM3 TENM4 TENT5B TEX22 TEX29 TFAP2A TFPI2 TGFB1I1 TGFB2 TGFBI TGFBR2 TGFBR3L TGM2
THAP10 THAP12P7 THBS1 THBS2 THSD1 THSD4 THUMPD3P1 THY1 TICAM2 TICRR TIGD2 TIMM8AP1 TIMM9P1 TIMM9P2 TIMP3 TIMP4 TIPARP TK1 TLCD1 TLCD3A TLL1 TLN2 TM4SF1 TM6SF2 TMED10P1
TMED6 TMED7 TMED7-TICAM2 TMEFF1 TMEFF2 TMEM117 TMEM121 TMEM132A TMEM14EP TMEM158 TMEM171 TMEM200A TMEM200B TMEM237 TMEM240 TMEM26 TMEM35A TMEM47 TMEM51 TMEM54 TMEM87B TMEM88 TMPOP2 TMPPE TMPRSS11D
TMPRSS9 TMSB10P2 TMSB4XP8 TMX2P1 TNC TNFAIP6 TNFRSF10B TNFRSF10D TNFRSF11B TNFRSF12A TNFRSF6B TNFSF4 TNPO1P1 TNRC18P1 TOB2P1 TOP2A TOPORSLP TOR4A TOX2 TP53I3 TP53TG5 TPBG TPM1 TPM2 TPM4
TPMTP2 TPRKBP2 TPST1 TPST2P1 TPTE2P5 TPX2 TRAM1L1 TRAM2 TRHDE TRIB3 TRIM26BP TRIM32 TRIM55 TRIM6 TRIM6-TRIM34 TRIO TRIP10 TRIP13 TRL-AAG2-3 TRPA1 TRPC1 TRPC3 TRPC4 TRPM5 TRPV2
TRPV4 TSEN15P2 TSLIG3A TSLP TSNAX-DISC1 TSPAN4 TSPAN9 TSSK5P TSTD3P TTC29 TTK TTLL11 TTLL13 TUBB3 TUBB6 TUBB8P1 TUBB8P2 TUSC1 TUSC3 TVP23C-CDRT4 TVP23CP1 TWF1 TWIST1 TWIST2 TWSG1
TXNDC5 TXNP6 TXNRD1 TXNRD3 TYRO3P TYRP1 UACA UAP1 UBASH3B UBE2C UBE2CP1 UBE2CP3 UBE2D3P3 UBE2FP1 UBE2FP3 UBE2Q2P16 UBE2Q2P6 UBE2S UBE2V2P4 UBTD1 UCHL1 UCN2 UFSP1 UHRF2P1 ULBP1
ULBP2 ULBP3 UPF3AP3 UQCRBP2 USH2A USP17L4 USP35 UST VANGL1 VASN VAT1L VAX2 VCAN VCL VEGFC VEPH1 VIM VN1R80P VN1R81P VN1R83P VPS26BP1 VPS37D VSIG8 VSTM5 VTI1BP2
WBP1LP2 WDR38 WDR74 WDR88 WFDC10B WFDC12 WFDC13 WLS WNT16 WNT5A WNT5B WWC2 XG XYLT1 YAP1 YAP1P1 YBX1P8 YIPF5 YPEL4 YTHDF1P1 YY2 ZBED6 ZBED8 ZBTB12 ZBTB12BP
ZBTB45P1 ZBTB45P2 ZBTB47 ZBTB6 ZC2HC1B ZC3H12A ZC3H12C ZDHHC1 ZFHX4 ZFP69B ZFYVE9 ZKSCAN8P1 ZMYND19 ZMYND19P1 ZNF112 ZNF132 ZNF205 ZNF214 ZNF222 ZNF229 ZNF239 ZNF280A ZNF29P ZNF300 ZNF300P1
ZNF311 ZNF324B ZNF35 ZNF354B ZNF354C ZNF367 ZNF415P1 ZNF416 ZNF449 ZNF460 ZNF469 ZNF491 ZNF560 ZNF572 ZNF602P ZNF668 ZNF697 ZNF730 ZNF75BP ZNF79 ZNF792 ZNF804A ZNF805 ZNF833P ZNF837
ZNF860 ZNF878 ZNF887P ZNHIT2 ZPLD1 ZSCAN12P1 ZSCAN20 ZSCAN23 ZSWIM2 ZSWIM3 ZW10 ZXDA

Set: WHARTONS JELLY
